post-anaphase array microtubule
Candida dubliniensis CD36, Gene Ontology annotations

Any microtubule that is part of a post-anaphase microtubule array.

Identifier: GO:1905759
Synonyms: microtubule of PAA; microtubule of post-anaphase array; microtubule of post-anaphase microtubule array; microtubuli of PAA; microtubuli of post-anaphase array; microtubuli of post-anaphase microtubule array
Parent terms: is a microtubule; part of post-anaphase microtubule array
Aspect: cellular component
Evidence codes: IEA electronic annotation

Genes annotated directly (1):
- CD36_87640 (uncharacterized protein): located in, IEA
